Set: PMC9669064-Table 3.xlsx-GSE66360 up-Gene Symbol
Species: Homo sapiens
Database: Enrichr library Rummagene signatures
Study: PMC9669064, GSE66360
Set type: gene sets mined from supplementary tables of open-access papers
Resource: https://rummagene.com/

Labelled up (663):
LDLR, COL8A1, LRG1, TNFAIP3, AQP1, DUSP4, ARHGEF7, ORM2, FCER1G, KYNU, CFP, SLPI, FGD4, SORT1, MEGF9, PMAIP1, ZEB2, LY96, DAPK1, METRNL, CH25H, CSNK1A1, MMP9, FBN2, BCL6,
LILRA2, ARHGEF40, CD36, GZMB, CSF2RA, OSM, NFKBIZ, CNOT6L, SLC43A2, ACSL1, HAL, PELI1, PPP1R16B, GAB4, PRDM1, SIGLEC14, PDE4D, IFIH1, CCL4L1, HMOX1, TSC22D2, KREMEN1, CFD, MNDA, TLR2,
MMRN2, CEBPB, DUSP6, LRRK2, SLC31A2, SYAP1, CCL4L2, TLN1, EPC1, LILRA1, TMTC1, CLEC12B, IL1R2, FSTL1, FCGR3A, VWF, PIAS2, TUBB6, IL1RAP, SFN, TP53INP2, IL6ST, PTGS1, KLF4, PDK4,
TNS1, LILRA3, PHLDA1, SLC15A3, FTH1, MARCKS, WLS, SKAP2, OPA1, CTSS, TUBB2A, JMY, LILRB2, KLHL15, SEC22B, CLEC7A, RELT, NDST1, ANKRD13C, POSTN, DOCK4, OSGIN2, FCGRT, EREG, CD14,
NRGN, PADI2, ADAM9, OSCAR, KBTBD2, HCAR3, SLC2A3, PTP4A1, SCARF1, TP53BP2, GJB6, MGAM, EIF4G3, RPS4X, N4BP2L1, ZNF703, QKI, TNF, AREL1, RNASE1, SERPINB8, ARG1, PLAU, MPP1, IL13RA1,
PTX3, SULF2, EMP1, DUSP2, FCGR1BP, FGR, MAPK1IP1L, SLC7A5, PROS1, PTAFR, S100A8, KLF9, SOCS1, CXCL2, TANK, CCL4, TRIB1, KCNJ15, DMXL2, S1PR3, P2RX1, PDZD8, ITLN1, RPL36A, ANKRD22,
COPA, CPVL, ITSN1, GCA, RNMT, CD177, AOAH, ATXN1, PDGFC, CYP1B1, P2RY13, KIF1B, MANSC1, IFNGR1, CDC42, TMCC3, IL1B, NUP98, FCN2, UBR4, RPS16, SNX9, EGR3, IL22, SIRPG,
DDX3Y, SSH2, ABCA1, FFAR2, CYSTM1, JAG1, LILRA5, FCGR2C, MBOAT2, CLEC4E, GJA1, BTG3, UBE2D3, ITGAX, MEX3C, GABPB1, CFLAR, SLC25A37, RILPL2, IFRD1, GAB1, LILRB1, EIF1AY, PELI2, JUN,
PLBD1, EIF1AX, SECTM1, CAVIN2, IRS2, LAMB1, PPARD, MME, FNIP1, PPIF, REL, SLC35F5, DNMBP, LHFPL6, BCL2A1, HAUS3, RAB32, LILRA6, ATG7, CYBRD1, NR4A3, KIF20B, RHOB, PLAUR, AQP9,
CACNA2D3, CXCL16, RNASE2, TM6SF1, SIPA1L2, SLC22A4, LAMP2, CLU, DOCK5, NLRP3, TLE1, ZNF267, FPR1, EFEMP1, TFEC, MT2A, KLF11, ABHD5, BST1, ETF1, GAB2, ARL5B, CLEC12A, IRAK3, ALPL,
ERMN, CD300LF, RAB31, GZMH, TULP2, ZNF326, EGR1, CD83, AXL, CRTAC1, DDIT4, CD55, PHF20, ARAF, SOX4, FCN1, KDM6B, PANX2, HES1, MYOF, CSF1R, PHC2, NAMPT, ZFP36, OGN,
ABCC3, MS4A4A, LCN2, ITPRID2, RNF130, MPEG1, LONRF1, VPS8, PTGS2, ACP3, ICAM1, ATP6V0C, CDKN1A, HNMT, IRF6, BGN, BACH1, FOSB, PNO1, STK17B, NUP58, PYHIN1, PTPRE, LTBP2, CXCL1,
ELL2, GRN, CPD, SMPDL3A, NCF2, OLR1, ARHGAP29, CALD1, SERPINA1, HTRA1, CNTLN, LILRB5, PPP1R15A, OMD, NFKBID, SLC8A1, EIF1, ETV3, MS4A6A, CYRIA, VEGFA, RGS1, FAM110B, PHACTR1, PIGA,
SLC2A14, RBM38, SHTN1, ETS2, FGL2, HCK, FOS, USP9Y, PDE4B, GFOD1, CSTA, FOSL2, SIK1, SPARC, HDGFL3, ARHGAP24, SPARCL1, STAT3, ABHD2, SIGLEC5, AIF1, NME8, ADGRE2, PFKFB3, MMP25,
RGS2, PLA2G7, NRG1, TNFRSF10A, CST3, BMX, ADGRG3, PLIN2, RIN2, RASGRP4, JMJD6, TYROBP, GLT1D1, EPB41L3, SGK1, CXCR1, ASGR2, SIRPB1, ZFC3H1, SEC14L1, MSRB3, LGALSL, DAPK2, CSRNP1, KCTD12,
IGSF6, EDN1, IL1A, GAS7, ITGAM, SMAD1, GPR84, ID1, TNFRSF10D, SAT1, ITLN2, CLEC4A, SPTBN1, CENPU, PGD, FN1, TMEM176A, CCN2, HK3, SH3TC1, GABARAPL3, G0S2, DICER1, NFIL3, TNFSF13,
SLC11A1, NPL, RPH3A, GABARAPL1, AMPD2, MCEMP1, HIVEP1, SPIDR, CPPED1, YBX3, ST3GAL6, PIK3R1, IVNS1ABP, ATG3, SDE2, MGP, MS4A7, ADAMTS5, IKZF5, GADD45A, TREML4, REPS2, TREM1, FOLR2, ARRDC4,
IER3, SNCA, TIMP2, IL1RN, FBXW7, CDADC1, LIMCH1, SATB2, SESN3, ANPEP, ZBTB21, ANXA3, KDM7A, IER5, WTAP, TNFRSF21, CD163, HIPK1, CD33, MBOAT7, WIPF1, ADIPOR1, TNFAIP2, NOCT, CHST15,
LPCAT2, PLEK, TAGAP, COX4I1, WDFY3, ISCA1, TBC1D8, CLEC1A, VNN1, CYP4F3, TMEM176B, SAMSN1, SERPINB1, SRGN, SLC49A4, SERPING1, SDC2, PNKD, PTGIS, SIGLEC6, PYGL, GZF1, CCNL1, MAFB, CAV2,
ATF3, ALDH2, SGMS2, CD1D, ATP8B4, SLC12A6, FCGR1A, SCAF11, ORM1, GPCPD1, APLP2, SIRPA, RTN1, SLC26A8, ZNF185, MAX, MCTP1, B3GNT5, GADD45B, RHOJ, TCF7L2, BEST1, GNA15, ZFAND5, CLEC4D,
CCL20, PRRG4, CSNK1D, SLC6A6, SOCS3, CLMN, KDM5D, PTPRG, POLB, DDIT3, PIM3, TBXAS1, RAB20, NR4A2, PLXDC2, RNF144B, SULF1, RASGEF1B, BLTP3B, STX11, NFAM1, VCAN, SLC7A7, OSER1, MXD1,
PID1, FURIN, CXCR2, SLC24A4, DYSF, NFKBIA, ZNF24, KLF10, ZNF385A, CXCR4, IDS, ARPIN, MS4A4E, FOLR3, TET2, CEBPD, TLR8, SNN, CREG1, CDA, TPM3, MAP3K8, JUNB, RBM47, FCGR2B,
MPHOSPH6, SPI1, ENTPD1, RAB8B, COTL1, ADM, JDP2, LIN7A, ADAMTS1, RLF, CREB5, PADI4, CALCRL, UTY, GNA13, BTG1, DUSP1, RNF19A, C5AR1, ATG2A, DSC2, MORF4L2, QPCT, FCGR2A, SERPINB2,
RASSF4, SMCHD1, AREG, GPX3, DGAT2, FCGR3B, DCTN4, ARHGAP26, HBEGF, TNFAIP6, LGALS2, PECAM1, NAPG, CHI3L1, VDR, CD300LB, THBS1, ASAH1, BTBD19, GLUL, IL18, CYBB, ALDH1A1, EGR2, BCAT1,
CSF2RB, U2AF1, TENT5C, MAFF, MS4A6E, ADGRE5, KIF13A, THBD, CMTM2, LYN, TLE3, RNF103, RIT1, FAXDC2, TNFRSF10B, CD93, S100A9, NFKB2, ITPRIP, SKIL, DUSP10, INSR, HCAR2, CCRL2, PILRB,
IGFBP7, GNB4, ADORA3, CREM, TNFRSF10C, SRSF5, RBP7, CHP1, AOC3, NAP1L5, EPAS1, PTPN12, BCL10, ZNF697, SYTL3, GASK1B, CRISPLD2, STEAP4, LIF, TLR4, LILRA4, TFPI, RYBP, GUCY1A1, STAB1,
ENC1, ZBTB10, NBN, CXCL3, CSF3R, RNASE3, PCDH17, LYZ, TAB3, DEPP1, MT1X, LMO2, KCNJ2
